Organism: Rattus norvegicus
Source: Alliance of Genome Resources disease annotations
Evidence codes: IEA electronic annotation

Associated genes (4):
- Trem1 (triggering receptor expressed on myeloid cells 1): marker via orthology, IEA based on TREM1 (Hsa)
- Jak2 (Janus kinase 2): marker via orthology, IEA based on JAK2 (Hsa)
- Mir375 (microRNA 375): marker via orthology, IEA based on MIR375 (Hsa)
- Mir146a (microRNA 146a): marker via orthology, IEA based on MIR146A (Hsa)

Disease: bacterial gastritis
A gastritis that involves inflammation of the stomach lining caused by bacteria. The disease has symptom abdominal pain, has symptom indigestion, has symptom ulcer formation, has symptom abdominal bloating, has symptom nausea and has symptom vomiting.
Identifier: DOID:4033
Parent terms: is a bacterial infectious disease; is a gastritis
